# response to cobalamin

Organism: Homo sapiens
Source: miEAA, miRPathDB GO Biological process mature

microRNAs (1):
hsa-miR-145-5p
